Gene list: ataxin
Species: Homo sapiens
Database: Harmonizome dataset GeneRIF Biological Term Annotations
Set type: biological term
Association: gene-biological term associations from literature-supported statements describing functions of genes
Measurement: association by literature curation

Genes (9):
- ATXN10 (ataxin 10)
- ATXN2 (ataxin 2)
- ATXN3 (ataxin 3)
- ATXN7 (ataxin 7)
- ATXN8 (ataxin 8)
- CASP3 (caspase 3)
- IFNB1 (interferon beta 1)
- RBFOX1 (RNA binding fox-1 homolog 1)
- TARDBP (TAR DNA binding protein)
